Phenotype: Urethral stricture
Species: Homo sapiens
Database: Human Phenotype Ontology gene annotations
Description: Narrowing of the urethra associated with inflammation or scar tissue.
Identifier: HP:0012227
Parent terms: is a Urethral stenosis

Genes with this phenotype in their diseases (17):
- LAMA3 (laminin subunit alpha 3): Severe generalized junctional epidermolysis bullosa (ORPHA:79404, occasional)
- FERMT1 (FERM domain containing kindlin 1): Kindler epidermolysis bullosa (ORPHA:2908, occasional)
- ZMYM2 (zinc finger MYM-type containing 2): neurodevelopmental-craniofacial syndrome with variable renal and cardiac abnormalities (OMIM:619522, 1/19)
- TINF2 (TERF1 interacting nuclear factor 2): dyskeratosis congenita, autosomal dominant 3 (OMIM:613990, 1/12)
- POLA1 (DNA polymerase alpha 1, catalytic subunit): X-linked reticulate pigmentary disorder (OMIM:301220, 5/14)
- LAMB3 (laminin subunit beta 3): Severe generalized junctional epidermolysis bullosa (ORPHA:79404, occasional)
- ITGB4 (integrin subunit beta 4): Junctional epidermolysis bullosa with pyloric atresia (ORPHA:79403, frequent)
- LAMC2 (laminin subunit gamma 2): Severe generalized junctional epidermolysis bullosa (ORPHA:79404, occasional)
- MMP1 (matrix metallopeptidase 1): Autosomal recessive generalized dystrophic epidermolysis bullosa, severe form (ORPHA:79408, occasional)
- MKKS (MKKS centrosomal shuttling protein): McKusick-Kaufman syndrome (ORPHA:2473, occasional)
- TERT (telomerase reverse transcriptase): dyskeratosis congenita, autosomal dominant 2 (OMIM:613989, 1/6)
- PLEC (plectin): epidermolysis bullosa simplex 5B, with muscular dystrophy (OMIM:226670)
- ITGA6 (integrin subunit alpha 6): Junctional epidermolysis bullosa with pyloric atresia (ORPHA:79403, frequent)
- FLT4 (fms related receptor tyrosine kinase 4): lymphatic malformation 1 (OMIM:153100, 2/35)
- COL7A1 (collagen type VII alpha 1 chain): Autosomal recessive generalized dystrophic epidermolysis bullosa, severe form (ORPHA:79408, occasional); Recessive dystrophic epidermolysis bullosa inversa (ORPHA:79409, occasional)
- CDC45 (cell division cycle 45): Meier-Gorlin syndrome 7 (OMIM:617063, 1/15)
- PKP1 (plakophilin 1): Ectodermal dysplasia-skin fragility syndrome (ORPHA:158668, occasional)
